Curated Gene Ontology annotations of one organism
Evidence codes: ISS sequence or structural similarity

T=3 icosahedral viral capsid (cellular component, GO:0039617)
- ORF2 (Capsid polyprotein VP90): located in, ISS

host extracellular region (cellular component, GO:0043655)
- ORF2: located in, ISS

clathrin-dependent endocytosis of virus by host cell (biological process, GO:0075512)
- ORF2: involved in, ISS

Organism: Human astrovirus 6
